Daunorubicin
Homo sapiens, Enrichr library MAGMA Drugs and Diseases

Set type: genes mapped to variants associated with a trait
Resource: https://github.com/nybell/drugsets/tree/main/DATA/GENESETS

Genes (65):
KMT2A, HDAC5, G6PD, GATA1, AKR1C4, HDAC2, TYMS, HTT, NOS3, ABCB1, BMP7, USP1, BLM, APP, HDAC8, TOP2A, RECQL, AKR1C3, HDAC10, FLT3, MAPT, DNMT3A, THRB, SLC28A3, TOP1,
AKR7A2, EHMT2, SLCO1B1, KDM4E, FAS, IKZF1, CYP1A1, PNPLA3, RPSA, TOP2B, HDAC6, ATP7B, CBR1, ABCG2, GSTP1, SETD4, HDAC9, GATA3, AR, ABCC1, UGT1A6, CBR3, HDAC4, RARG, HDAC11,
APEX1, DROSHA, HDAC1, DOK5, FMO3, DCK, NRP2, HDAC3, WT1, HDAC7, POLK, RUNX1, NPM1, TP53, CBFB
